Organism: Homo sapiens
Source: Harmonizome dataset Pathway Commons Protein-Protein Interactions
Set type: interacting protein
Association: protein-protein associations from low-throughput or high-throughput protein-protein interaction data
Measurement: association by data aggregation

Genes (8):
- UBC (ubiquitin C)
- STX1A (syntaxin 1A)
- TBK1 (TANK binding kinase 1)
- NACA4P (NACA family member 4, pseudogene)
- TXLNA (taxilin alpha)
- STX4 (syntaxin 4)
- NACA (nascent polypeptide associated complex subunit alpha)
- TXLNG (taxilin gamma)

Gene set: TXLNB
taxilin beta.  (NCBI Entrez Gene Database, 167838)
Link: http://www.ncbi.nlm.nih.gov/gene/167838
